# NONHSAG047376

Organism: Homo sapiens
Source: miEAA, NPInter precursor

microRNAs (10):
hsa-mir-107 hsa-mir-181c hsa-mir-181d hsa-mir-196a-2 hsa-mir-206 hsa-mir-210 hsa-mir-32 hsa-mir-411 hsa-mir-6838 hsa-mir-98
